GO term: regulation of attachment of spindle microtubules to kinetochore
Species: Homo sapiens
Database: Gene Ontology annotations
Description: Any process that modulates the frequency, rate or extent of the attachment of spindle microtubules to the kinetochore.
Identifier: GO:0051988
Synonyms: regulation of kinetochore-microtubule attachment
Parent terms: is a regulation of cell cycle process
Regulates: regulates attachment of spindle microtubules to kinetochore
Child terms with annotated genes: negative regulation of attachment of spindle microtubules to kinetochore (1); positive regulation of attachment of spindle microtubules to kinetochore (11); regulation of attachment of mitotic spindle microtubules to kinetochore (10)
Aspect: biological process
Evidence codes: IBA biological aspect of ancestor; IEA electronic annotation; IMP mutant phenotype; NAS non-traceable author statement

Genes annotated directly (10):
- APC (APC regulator of Wnt signaling pathway): acts upstream of or within, IMP PMID:17227893 | involved in, NAS PMID:11283619
- CDC42 (cell division cycle 42): involved in, IMP PMID:15642749
- ECT2 (epithelial cell transforming 2): involved in, IMP PMID:15642749
- KNSTRN (kinetochore localized astrin (SPAG5) binding protein): involved in, IMP PMID:21402792; IEA; IBA
- KNTC1 (kinetochore associated 1): involved in, NAS PMID:28320825
- NEK2 (NIMA related kinase 2): involved in, IMP PMID:18297113
- RACGAP1 (Rac GTPase activating protein 1): involved in, IMP PMID:15642749
- SPAG5 (sperm associated antigen 5): involved in, IMP PMID:21402792; IEA
- ZW10 (zw10 kinetochore protein): involved in, NAS PMID:28320825
- ZWILCH (zwilch kinetochore protein): involved in, NAS PMID:28320825

Complexes and other annotated entities (1):
- RZZ complex: involved in, NAS PMID:28320825

Further genes annotated to more specific terms (13):
- AURKB (aurora kinase B)
- BECN1 (beclin 1)
- BIRC5 (baculoviral IAP repeat containing 5)
- CCNB1 (cyclin B1)
- CDCA8 (cell division cycle associated 8)
- CDK1 (cyclin dependent kinase 1)
- HNRNPU (heterogeneous nuclear ribonucleoprotein U)
- INCENP (inner centromere protein)
- KAT2B (lysine acetyltransferase 2B)
- KAT5 (lysine acetyltransferase 5)
- RCC2 (regulator of chromosome condensation 2)
- SIRT1 (sirtuin 1)
- SIRT2 (sirtuin 2)
